GO term: activation-induced cell death of T cells
Species: Canis lupus familiaris
Database: Gene Ontology annotations
Description: A T cell apoptotic process that occurs towards the end of the expansion phase following the initial activation of mature T cells by antigen and is triggered by T cell receptor stimulation and signals transmitted via various surface-expressed members of the TNF receptor family such as Fas ligand, Fas, and TNF and the p55 and p75 TNF receptors.
Identifier: GO:0006924
Synonyms: activation-induced cell death of T lymphocytes; activation-induced cell death of T-cells; activation-induced cell death of T-lymphocytes
Parent terms: is a T cell apoptotic process; part of T cell homeostasis
Aspect: biological process
Evidence codes: IBA biological aspect of ancestor; IEA electronic annotation

Genes annotated directly (2):
- FAS (Fas cell surface death receptor): involved in, IEA
- SIVA1 (SIVA1 apoptosis inducing factor): involved in, IBA
